# negative regulation of epithelium regeneration

Organism: Mus musculus
Source: Gene Ontology annotations
Aspect: biological process
Evidence codes: IDA direct assay

Any process that stops, prevents or reduces the frequency, rate or extent of epithelium regeneration.

Genes annotated directly (1):
- Dusp10 (dual specificity phosphatase 10): involved in, IDA PMID:25772234

Identifier: GO:1905042
Synonyms: down regulation of epithelium regeneration; down regulation of regeneration of epithelium; down-regulation of epithelium regeneration; down-regulation of regeneration of epithelium; downregulation of epithelium regeneration; downregulation of regeneration of epithelium
Parent terms: is a negative regulation of developmental growth; is a regulation of epithelium regeneration
Regulates: negatively regulates epithelium regeneration
